# HP_MUSCLE_ABNORMALITY_RELATED_TO_MITOCHONDRIAL_DYSFUNCTION

Organism: Homo sapiens
Source: MSigDB 2026.2.Hs, Human Phenotype Ontology

Muscle abnormality related to mitochondrial dysfunction

Members (112):
- MT-TE (mitochondrially encoded tRNA glutamic acid)
- TOP3A (DNA topoisomerase III alpha)
- RNASEH1 (ribonuclease H1)
- TRMT5 (tRNA methyltransferase 5)
- COX18 (cytochrome c oxidase assembly factor COX18)
- MT-CO2 (mitochondrially encoded cytochrome c oxidase II)
- MT-TS1 (mitochondrially encoded tRNA serine 1 (UCN))
- MT-TN (mitochondrially encoded tRNA asparagine)
- NDUFS6 (NADH:ubiquinone oxidoreductase subunit S6)
- NDUFB11 (NADH:ubiquinone oxidoreductase subunit B11)
- PUS1 (pseudouridine synthase 1)
- MT-TK (mitochondrially encoded tRNA lysine)
- NDUFA1 (NADH:ubiquinone oxidoreductase subunit A1)
- NDUFA11 (NADH:ubiquinone oxidoreductase subunit A11)
- NDUFV2 (NADH:ubiquinone oxidoreductase core subunit V2)
- SLC25A42 (solute carrier family 25 member 42)
- NDUFAF4 (NADH:ubiquinone oxidoreductase complex assembly factor 4)
- COX6A2 (cytochrome c oxidase subunit 6A2)
- PNPLA8 (patatin like domain 8, phospholipase A2)
- MT-TT (mitochondrially encoded tRNA threonine)
- SLC25A4 (solute carrier family 25 member 4)
- NDUFS3 (NADH:ubiquinone oxidoreductase core subunit S3)
- MT-CYB (mitochondrially encoded cytochrome b)
- MT-TL2 (mitochondrially encoded tRNA leucine 2 (CUN))
- DNA2 (DNA replication helicase/nuclease 2)
- LIG3 (DNA ligase 3)
- PNPT1 (polyribonucleotide nucleotidyltransferase 1)
- LRPPRC (leucine rich pentatricopeptide repeat containing)
- NDUFAF8 (NADH:ubiquinone oxidoreductase complex assembly factor 8)
- MT-ND6 (mitochondrially encoded NADH dehydrogenase 6)
- NEUROG3 (neurogenin 3)
- POLG (DNA polymerase gamma, catalytic subunit)
- MT-TH (mitochondrially encoded tRNA histidine)
- SLC25A10 (solute carrier family 25 member 10)
- NDUFAF2 (NADH:ubiquinone oxidoreductase complex assembly factor 2)
- MRPL44 (mitochondrial ribosomal protein L44)
- TMEM126B (transmembrane protein 126B)
- TACO1 (translational activator of cytochrome c oxidase I)
- TFAM (transcription factor A, mitochondrial)
- MIEF2 (mitochondrial elongation factor 2)
- NDUFS8 (NADH:ubiquinone oxidoreductase core subunit S8)
- FASTKD5 (FASTK mitochondrial RNA regulator 5)
- TRMT10C (tRNA methyltransferase 10C, mitochondrial RNase P subunit)
- NDUFB10 (NADH:ubiquinone oxidoreductase subunit B10)
- NDUFV1 (NADH:ubiquinone oxidoreductase core subunit V1)
- FOXRED1 (FAD dependent oxidoreductase domain containing 1)
- MT-ND4 (mitochondrially encoded NADH dehydrogenase 4)
- ISCU (iron-sulfur cluster assembly enzyme)
- YARS2 (tyrosyl-tRNA synthetase 2)
- DGUOK (deoxyguanosine kinase)
- NDUFA9 (NADH:ubiquinone oxidoreductase subunit A9)
- MT-ND2 (mitochondrially encoded NADH dehydrogenase 2)
- SCO1 (synthesis of cytochrome C oxidase 1)
- NDUFS2 (NADH:ubiquinone oxidoreductase core subunit S2)
- TYMP (thymidine phosphorylase)
- MT-CO1 (mitochondrially encoded cytochrome c oxidase I)
- FDX2 (ferredoxin 2)
- RRM2B (ribonucleotide reductase regulatory TP53 inducible subunit M2B)
- NDUFB9 (NADH:ubiquinone oxidoreductase subunit B9)
- OPA1 (OPA1 mitochondrial dynamin like GTPase)
- CAV3 (caveolin 3)
- ETHE1 (ETHE1 persulfide dioxygenase)
- COX6B1 (cytochrome c oxidase subunit 6B1)
- RRM1 (ribonucleotide reductase catalytic subunit M1)
- POLG2 (DNA polymerase gamma 2, accessory subunit)
- TRMU (tRNA mitochondrial 2-thiouridylase)
- MT-ND5 (mitochondrially encoded NADH dehydrogenase 5)
- SURF1 (SURF1 cytochrome c oxidase assembly factor)
- TWNK (twinkle mtDNA helicase)
- MT-TS2 (mitochondrially encoded tRNA serine 2 (AGU/C))
- FBXL4 (F-box and leucine rich repeat protein 4)
- ATP5F1A (ATP synthase F1 subunit alpha)
- RFC4 (replication factor C subunit 4)
- NDUFS4 (NADH:ubiquinone oxidoreductase subunit S4)
- COXFA4 (cytochrome c oxidase associated subunit FA4)
- NDUFAF5 (NADH:ubiquinone oxidoreductase complex assembly factor 5)
- NDUFA6 (NADH:ubiquinone oxidoreductase subunit A6)
- MT-TV (mitochondrially encoded tRNA valine)
- AGK (acylglycerol kinase)
- COA8 (cytochrome c oxidase assembly factor 8)
- MT-TQ (mitochondrially encoded tRNA glutamine)
- MT-TL1 (mitochondrially encoded tRNA leucine 1 (UUA/G))
- MPV17 (mitochondrial inner membrane protein MPV17)
- MT-TF (mitochondrially encoded tRNA phenylalanine)
- BRAT1 (BRCA1 associated ATM activator 1)
- MT-TW (mitochondrially encoded tRNA tryptophan)
- FASTKD2 (FASTK mitochondrial RNA regulator 2)
- MT-TC (mitochondrially encoded tRNA cysteine)
- MT-ND3 (mitochondrially encoded NADH dehydrogenase 3)
- FARS2 (phenylalanyl-tRNA synthetase 2, mitochondrial)
- MT-ATP6 (mitochondrially encoded ATP synthase 6)
- NDUFB3 (NADH:ubiquinone oxidoreductase subunit B3)
- MT-CO3 (mitochondrially encoded cytochrome c oxidase III)
- TIMMDC1 (translocase of inner mitochondrial membrane domain containing 1)
- NDUFAF1 (NADH:ubiquinone oxidoreductase complex assembly factor 1)
- NDUFS1 (NADH:ubiquinone oxidoreductase core subunit S1)
- NUBPL (NUBP iron-sulfur cluster assembly factor, mitochondrial)
- MSTO1 (misato mitochondrial distribution and morphology regulator 1)
- TK2 (thymidine kinase 2)
- AARS2 (alanyl-tRNA synthetase 2, mitochondrial)
- GUK1 (guanylate kinase 1)
- COX10 (cytochrome c oxidase assembly factor heme A:farnesyltransferase COX10)
- MGME1 (mitochondrial genome maintenance exonuclease 1)
- MT-ND1 (mitochondrially encoded NADH dehydrogenase 1)
- NDUFAF3 (NADH:ubiquinone oxidoreductase complex assembly factor 3)
- SUCLG1 (succinate-CoA ligase GDP/ADP-forming subunit alpha)
- COA3 (cytochrome c oxidase assembly factor 3)
- COX15 (cytochrome c oxidase assembly factor COX15)
- NDUFS7 (NADH:ubiquinone oxidoreductase core subunit S7)
- SCO2 (synthesis of cytochrome C oxidase 2)
- DNM1L (dynamin 1L)
- GTPBP3 (GTP binding protein 3, mitochondrial)

Exact source: HP:0003800
